response to muscle activity involved in regulation of muscle adaptation
Sus scrofa, Gene Ontology annotations

Any process that results in a change in state or activity of a cell or an organism (in terms of movement, secretion, enzyme production, gene expression, etc.) as a result of a muscle activity stimulus. This process occurs as part of the regulation of muscle adaptation.

Identifier: GO:0014873
Synonyms: response to fatigue
Parent terms: is a response to muscle activity; part of regulation of muscle adaptation
Aspect: biological process
Evidence codes: ISS sequence or structural similarity

Genes annotated directly (1):
- MYOG (myogenin): involved in, ISS
